Organism: Homo sapiens
Source: Harmonizome dataset GO Biological Process Annotations 2023
Set type: biological process
Association: gene-biological process associations from curated gene annotations
Measurement: association by literature curation

Genes (10):
B3GAT3, B3GAT2, XYLT1, CSGALNACT1, XYLT2, PXYLP1, DSEL, CSGALNACT2, DSE, B3GAT1

Gene set: chondroitin sulfate proteoglycan metabolic process
The chemical reactions and pathways involving chondroitin sulfate proteoglycan, any glycoprotein whose glycosaminoglycan units are chondroitin sulfate. Chondroitin sulfates are a group of 10-60 kDa glycosaminoglycans, widely distributed in cartilage and other mammalian connective tissues; the repeat units consist of beta-(1,4)-linked D-glucuronyl beta-(1,3)-N-acetyl-D-galactosamine sulfate. (Gene Ontology, GO_0050654)
Link: http://amigo.geneontology.org/amigo/term/GO_0050654
